smooth muscle hamartoma
Homo sapiens, Rat Genome Database disease ontology annotations

This neoplasm is a benign proliferation of mature smooth muscle. It can arise from the arrector pili muscle attached to hair follicles, the dartos muscle in the scrotum, the vascular smooth muscle, or the muscularis mammillae of the areolae. It is a sporadic condition that usually presents as a solitary lesion.

Identifier: DOID:9006221
Parent terms: is a hamartoma
Child terms with annotated genes: CONGENITAL SMOOTH MUSCLE HAMARTOMA, WITH OR WITHOUT HEMIHYPERTROPHY (1)
Evidence codes: IAGP association of genotype and phenotype

Genes annotated directly (1):
- ACTB (actin beta): IAGP from ClinVar PMID:32170967
